# CGS 21680

Organism: Homo sapiens
Source: DGIdb

Targets (6):
- ADORA1 (adenosine A1 receptor): agonist; GuideToPharmacology
- ADORA2A (adenosine A2a receptor): agonist; DTC, GuideToPharmacology
- ADORA2B (adenosine A2b receptor): agonist; GuideToPharmacology
- ADORA3 (adenosine A3 receptor): agonist; GuideToPharmacology
- DRD1 (dopamine receptor D1): DTC
- SPECC1L-ADORA2A (SPECC1L-ADORA2A readthrough (NMD candidate)): DTC
